Transcription factor: ZNF804B (zinc finger protein 804B)
Species: Homo sapiens
Database: ChEA3 tissue library, innate immunity
Content: genes co-expressed with the factor in samples of this tissue

Co-expressed genes (300):
GABRB2, OR10D5P, AADACL4, OR7E163P, GARIN6, PRSS45P, RP11-336N8.2, OR13D2P, OR2G6, AC004911.2, OR1D2, MTND5P3, RPL5P21, RP11-33E15.1, MTND4P1, SPATA31D2P, RP11-154D9.1, RP11-15J23.1, AC092601.1, OR2M2, PEX12P1, OR51C4P, RNF138P2, OR6C64P, CYP2A13,
RP11-155N3.4, KRT127P, SMR3A, MTCYBP1, MTCO2P8, RPL31P60, AC073072.6, OR7E85P, RP11-690C23.3, CH17-248H7.3, AC144838.2, RP11-393N4.1, OR4N5, KRTAP11-1, PRELID1P2, RP11-1003J3.1, OR5AZ1P, RCC2P5, RP11-434C1.5, AC018880.1, MTND4P27, BRWD1P2, LRRC52, PPP1R10P1, KRTAP10-3,
WFDC6, OR51J1, TAS2R16, NPAP1P6, GSTA11P, OR8B4, HDGFL1, RP11-464I4.1, E2F4P1, RP11-736K12.1, LCE6A, RP11-305F5.2, CYP2A6, RP11-24P24.1, OR2T27, MTCO1P8, KRTAP10-2, DEFB110, POM121L2, AC097499.2, SLC6A5, AC010967.1, MTCYBP15, DGAT2L6, RP5-905H7.7,
RP11-136I13.2, RP11-326I11.1, OR51H2P, OPN5, MTND4P29, RP13-278H16.2, DEFB121, MTCO2P25, WIZP1, MTND4P22, OR8B1P, YRDCP3, RP11-288D15.1, TRAV9-1, ENPP7P3, OR10J7P, USP17L6P, MTCYBP5, FAUP2, MTCO1P45, OR2AP1, OR51A2, NKX6-3, CYP4F24P, MTCYBP29,
RP11-983C2.1, NXPE4, HSPE1P14, MTND1P27, CDK2AP2P2, MTCO3P10, RP11-89A16.1, RP11-2G17.1, DEFB106B, RP13-526J3.1, OR51A4, AP000435.3, MTCO3P38, PCNPP2, AC009310.1, MTND4P33, MTCO2P6, MTND5P27, MTND6P2, MTCYBP16, RP11-380D15.2, ALG3P1, ZNF734P, ACTG1P13, OR10A4,
AC005794.1, AC007274.2, CTD-2613O8.1, TRIM64FP, OR52Z1, MTCYBP24, RP11-140I16.2, RP11-5P18.11, OR2M4, OR52H1, RP11-341A22.1, MTCO2P7, MTATP6P14, CTD-2089O24.2, CUX2P1, OR52J3, RPS15AP34, RP11-375A20.1, AC018717.2, OR52E5, RP11-382F24.1, VN1R68P, PHB1P17, AC016991.1, CEACAMP9,
RP11-74D3.2, LELP1, RP11-454K7.2, OR10W1, MTCO1P48, AC073464.6, RP4-666O22.3, FAM197Y4, KB-1433G4.1, MTND5P24, OR7E5P, CRYGN, NOTCH2P1, PRR30, SPATA31D5P, IGHVIII-13-1, RP11-200A13.1, DEFB128, RP11-12D5.4, AC004866.3, OR6N1, RP11-338I24.1, OR2G1P, RP11-281H11.2, OR9G2P,
RP11-696F10.1, KLK5, MTCO3P9, RCBTB2P1, C4orf51, AC010154.2, TENT5D, RP5-926E3.1, MTND2P18, TMCO5A, RP11-629O19.1, OR11H3P, RP11-226P1.1, OR6C5P, CSN2, MRPL2P1, MYCLP1, CABS1, MTND4P8, GMNC, OR3A4P, WASF1P1, RP11-812E19.13, HNRNPDLP2, OR51P1P,
RPL18AP2, TSPY10, OR7E31P, KLK8, AC093166.3, RP11-157F24.1, AC007875.2, RP11-956A19.1, RP11-960H2.2, HNRNPA1P31, USH1C, AC011998.4, AMTN, CACNA1S, RP11-810K23.10, MTCO1P47, OR2L8, MTCYBP7, ZNF519P3, RP11-282M16.1, RP11-790I12.3, RP1-92C4.1, GABRP, CIR1P1, OR51F4P,
OR9L1P, RP11-147B8.4, RP11-113C12.4, RP1-43O17.1, AC009947.2, IGKV3OR22-2, CYP4A26P, UGT1A5, USP9YP12, OR5BH1P, MTND5P6, CCER1, LSM1P2, SPAG11A, C8A, MTATP6P4, NENFP3, TUBAP1, BCL9P1, MTCO3P31, OR8A1, RP11-395C17.1, IQCF6, CALB1, USP17L16P,
DUX4L52, RP11-656A10.1, MUC13, MTND5P30, MTND5P13, WFDC9, CST2P1, OR10H4, OR2F1, OR11H2, OR9Q2, HTR1B, OR2AT4, KRTAP2-4, KRTAP10-12, AC092570.4, HTR1A, MTND4P21, GS1-590J6.2, MUC16, RP5-824H1.1, KRT9, RPS4XP18, RP11-104D21.2, DDX6P1,
MTCO2P18, ADGRG4, MTND6P7, RP11-296C13.1, INHA, MTND5P17, AC009237.6, OR51F2, RAB28P4, PYHIN5P, FECHP1, ASB5, RP11-294C11.7, BMS1P12, APCS, SCGB3A2, MTATP6P9, BPIFB3, OR2F2, MTND3P3, RP11-25L5.2, LL22NC03-102D1.16, RP11-463J7.1, CDY12P, CDY13P
